Set: abnormality of the penis
Species: Homo sapiens
Database: Harmonizome dataset HPO Gene-Disease Associations
Link: http://compbio.charite.de/hpoweb/showterm?id=HP:0000036
Set type: phenotype
Association: gene-phenotype associations by mapping disease genes to disease phenotypes
Measurement: association by data aggregation

Genes (387):
ABCA4, ABCD1, ACTB, AIP, AKT1, ANK1, ANOS1, AR, ARL2BP, ARL6, ARVCF, ARX, ATPAF2, ATR, ATRX, B3GALNT2, B3GLCT, B3GNT1, BAZ1B, BBIP1, BBS1, BBS10, BBS12, BBS2, BBS4,
BBS5, BBS7, BBS9, BCOR, BDNF, BEST1, BMP4, BRAF, BRCA2, BRIP1, BUB1B, C2CD3, CA4, CCDC22, CCDC8, CDC6, CDHR1, CDKN1C, CDT1, CEP290, CEP41, CERKL, CFAP418, CHD7, CHRNG,
CILK1, CLIP2, CLMP, CLRN1, CNGA1, CNGB1, COL3A1, COL4A1, COMT, COX7B, CRB1, CREBBP, CRPPA, CRX, CTC1, CUL4B, CUL7, CYP11B1, CYP21A2, DCAF17, DCHS1, DCX, DHCR7, DHDDS, DHODH,
DIS3L2, DKC1, DLL3, DNAJC19, DSP, DUSP6, DYNC2H1, DYNC2I1, DYNC2I2, ECE1, EFNB1, EHMT1, ELN, EPG5, ERCC2, ERCC4, ERCC6, ERCC8, ESCO2, EVC, EVC2, EYS, EZH2, FAM111A, FAM161A,
FANCA, FANCB, FANCC, FANCD2, FANCE, FANCF, FANCG, FANCI, FANCL, FANCM, FAT4, FBXL4, FERMT1, FEZF1, FGF10, FGF17, FGF8, FGFR1, FGFR2, FGFR3, FIG4, FKRP, FKTN, FLNA, FLRT3,
FMR1, FOXC1, FRAS1, FREM2, FSCN2, GABRD, GATA4, GBE1, GHR, GLI2, GLI3, GNAS, GP1BB, GPC3, GPC4, GRIP1, GTF2I, GTF2IRD1, GUCA1B, GUCY1A1, H19, HBA1, HBA2, HBB, HCCS,
HDAC8, HES7, HESX1, HEXB, HFE, HIRA, HLA-B, HNF1B, HOXA13, HOXD13, HS6ST1, HSD3B2, HYLS1, IDH3B, IFT27, IFT80, IL17RD, IMPDH1, IMPG2, INPP5E, INSR, KAT6B, KCNAB2, KDM5C, KDM6A,
KIF7, KIFBP, KISS1R, KIZ, KLHL7, KLLN, KMT2D, LAMB2, LARGE1, LETM1, LFNG, LHCGR, LHX4, LIG4, LIMK1, LMNA, LMNB1, LRAT, LZTFL1, MAGEL2, MAK, MAMLD1, MAP3K1, MBD5, MED12,
MEGF8, MERTK, MESP2, MID1, MKKS, MKS1, MNX1, NAA10, NDN, NDP, NEK1, NEK2, NELFA, NFIX, NHP2, NIPBL, NOP10, NOTCH2, NPHP1, NR0B1, NR2E3, NR5A1, NRL, NSD1, NSD2,
NSMF, NSUN2, OBSL1, OFD1, OPHN1, ORC1, ORC4, ORC6, OTX2, PAFAH1B1, PALB2, PAX6, PCARE, PCNT, PDE4D, PDE6A, PDE6B, PDE6G, PEX1, PEX10, PEX11B, PEX12, PEX13, PEX14, PEX16,
PEX19, PEX2, PEX26, PEX3, PEX5, PEX6, PHF6, PHGDH, PIEZO2, PIK3CA, PITX2, POLA1, POLR1C, POLR1D, POMGNT1, POMGNT2, POMK, POMT1, POMT2, POR, PQBP1, PRCD, PRDM16, PROK2, PROKR2,
PROM1, PRPF3, PRPF31, PRPF4, PRPF6, PRPF8, PRPH2, PRRX1, PSAT1, PTDSS1, PTEN, PTPN11, RAB18, RAB3GAP1, RAB3GAP2, RAB40AL, RAD21, RAD51C, RAF1, RBBP8, RBP3, RDH12, RFC2, RGR, RHO,
RLBP1, RNU4ATAC, ROM1, ROR2, RP1, RP2, RP9, RPE65, RPGR, RPL35A, RTEL1, RXYLT1, SAG, SALL1, SC5D, SDCCAG8, SDHB, SDHC, SDHD, SEMA3A, SEMA3E, SEMA4A, SETBP1, SETD5, SHH,
SKI, SLC7A14, SLX4, SMAD4, SMC1A, SMC3, SNRNP200, SNRPN, SOX10, SOX2, SOX3, SOX9, SPATA7, SPRY4, SRCAP, SRD5A2, SRY, STAR, STT3B, TACR3, TBC1D20, TBCE, TBL2, TBX1, TBX22,
TBX3, TCF4, TCOF1, TERC, TERT, TFAP2A, TINF2, TMEM70, TOPORS, TP63, TRIM32, TSPYL1, TTC8, TTR, TUB, TULP1, UBA1, UBE2A, UBR1, UFD1, USB1, USH2A, VAMP7, WASHC5, WDPCP,
WDR11, WDR35, WNT5A, WNT7A, WRAP53, WT1, WWOX, YWHAE, ZBTB16, ZEB2, ZMPSTE24, ZNF513
